GO term: extrathymic T cell selection
Species: Bos taurus
Database: Gene Ontology annotations
Description: The process of T cell selection that occurs in extrathymic locations, often resulting T cells of distinct specificities from those selected in the thymus.
Identifier: GO:0045062
Synonyms: extrathymic T lymphocyte selection; extrathymic T-cell selection; extrathymic T-lymphocyte selection
Parent terms: is a T cell selection; part of extrathymic T cell differentiation
Aspect: biological process
Evidence codes: IEA electronic annotation

Genes annotated directly (1):
- LOC504295 (butyrophilin-like protein 1-like): involved in, IEA
